# ZNF776 (zinc finger protein 776)

Organism: Homo sapiens
Source: ChEA3, ARCHS4 co-expression library
Content: the 300 genes whose expression follows the factor's most closely across public RNA-seq samples

Co-expressed genes (300):
IGHVII-31-1, IGHV3-32, NOMO1, HMGB3P3, SLC25A5P4, METTL15P3, IGHVII-22-1, KCTD9P6, CEP97, DUXAP3, CLDN17, SCN10A, BUD13, OR52X1P, OR8D2, CALR3, ACTG1P13, ILF2P1, ACSL6, C1QTNF9, TATDN2P1, GAS2L1P1, SNX18P3, FUZ, GOT2,
MLST8, CABP5, PSG10P, IQCF3, MPDU1, GPC3, ABCC9, MRM3P1, RPL21P135, BARX2, OARD1, WDR18, GALR1, TMEM98, MTND5P12, OR8B7P, NQO2, LDHAL6CP, SCARB2, GABBR1, NDP, F2RL3, RPL32P3, ZNF577, ARL14EP,
SIGMAR1, FAM201B, ADAM1B, NUS1P3, ARCN1, VCPKMT, OR2A9P, LCN15, TIGD1, GPX6, TCF21, ABO, KCTD18, C3orf86P, ZNF66, RSL24D1, SLC22A25, RPS3AP50, PSMC1P12, CYP46A1, MC2R, CCDC169, MRPL47, FAAP20, MCMDC2,
TTC34, POLR2G, FAM47E, AKR1B15, ANKLE1, TRIM73, NXNL2, LY6G5B, ALG10B, SNX29P2, DTWD2, CATSPER2, RPS4XP5, ZNF519, UTS2B, SMPD4, THAP9, XRCC2, SLC14A2, ZNF562, SLC9B1, ASB3, ZDHHC15, CFAP69, MAGEB10,
PPP4R2, PUS7L, KCNV1, SCART1, HHAT, TMEM212, CCDC200, BBS7, KIR3DX1, STK33, PRORY, WHAMMP3, HTN1, INO80C, ZNF19, GNRHR2, CCDC122, MACROD2, OPRM1, NRBF2P4, METTL15, CCDC171, CCDC125, DGKE, SRRM4,
MRPS6, SLFN12L, HELB, FBXO15, MCF2L2, TCAF2, FGF13, RBM39, SNTG2, INSL6, RYR3, CCDC38, CLN5, ATP6AP1L, PCDHA4, ZNF546, ZNF37A, TMC2, INTU, GVQW1, CEP112, FAM181B, ZNF785, CCDC144BP, CDC27P1,
ZFP82, SPEF2, ZNF891, WTIP, RPP14, APOL4, USP26, ZSCAN30, NME2, HERC2P4, CLN8, ZNF611, SSBP2, LRIG2, ZNF587, SPATA6L, PCDHA10, ZFP30, EFHC1, HTN3, EFCAB12, ACBD7, ASRGL1, ZNF471, UGGT2,
ZBTB8B, ZNF713, ABCA9, ZNF8, PKD2L2, CCDC30, IGFL4, CYB5R5, CAPNS1, PRRX2, NPFFR1, TMPRSS7, MBD5, NELFB, ZNF814, CCDC142, CHMP1B2P, ZNF506, ZNF426, BMS1P17, EYS, FAM228B, RPAP2, ZNF585A, EFCAB6,
GOSR1, RAB1B, ADCY2, DNHD1, PDE4C, CCDC90B, TRAF7, ZBTB37, LMNTD1, EPC1, GIPC1, ZNF292, PCNX4, HSD17B2, SZT2, RHOC, SDF4, ZNF707, GALNT15, ZNF445, ADAM32, DDX19A, CHRM5, SFXN2, SSTR2,
NREP, UNC80, P4HB, PHB1, ODF2L, ASPA, MYO1C, RPL8, MGAT4B, ZNF460, MICE, ACAP2, ZNF621, TFAP4, DDHD1, ZNF737, OR2AF1P, TMED9, FRK, OLA1P3, NPAP1, LSM11, HDGF, HTRA4, PAX5,
CHMP4B, PDE1C, DTWD1, NUCB1, FAM221A, SHC4, WSB1, SRD5A1, TOGARAM2, GLIPR1L2, DVL1, NFX1, TCF23, ALPK1, RSPRY1, AP2S1, ZNF382, CYSLTR1, KSR2, ZNF273, SACK1G, ZNF529, SULT1B1, CORO1B, TCEANC2,
GSTO2, SRM, ATAT1, LHFPL5, CA5B, ZNF716, CENPB, HSP90AB4P, ZNF670-ZNF695, PCDHGA6, LRRC59, ANKRD36BP2, OR5AU1, NOMO2, CRTAP, ZNF28, STOML1, ZNF451, ERICH1, NAV3, SLC4A2, INF2, MARCHF6, KCNB1, SLC24A4
